# gamma-aminobutyric acid import

Organism: Macaca mulatta
Source: Gene Ontology annotations
Aspect: biological process
Evidence codes: IEA electronic annotation

The directed movement of gamma-aminobutyric acid (GABA, 4-aminobutyrate) into a cell or organelle.

Genes annotated directly (2):
- SLC6A1 (solute carrier family 6 member 1): involved in, IEA
- SLC32A1 (solute carrier family 32 member 1): involved in, IEA

Identifier: GO:0051939
Synonyms: 4-aminobutyrate import; GABA import; gamma-aminobutyrate import; gamma-aminobutyric acid uptake
Parent terms: is a acidic amino acid transport; is a gamma-aminobutyric acid transport
